Organism: Homo sapiens
Source: miEAA, NPInter mature

microRNAs (1):
hsa-miR-106a-3p

microRNA set: RP11-64K12.2
